Gene set: PMC3039688__F7
Species: Homo sapiens
Database: Harmonizome dataset PFOCR Pathway Figure Associations 2024
Description: Mapping Protein Interactions between Dengue Virus and Its Human and Insect Hosts (Pathway Figure Optical Character Recognition, )
Study: PMC3039688
Link: https://pfocr.wikipathways.org/figures/PMC3039688__F7.html
Set type: pathway
Association: protein-pathway associations extracted from figures in published literature
Measurement: association by literature curation

Genes (21):
- IFNAR1 (interferon alpha and beta receptor subunit 1)
- IFNAR2 (interferon alpha and beta receptor subunit 2)
- IFNB1 (interferon beta 1)
- IFNG (interferon gamma)
- IFNGR1 (interferon gamma receptor 1)
- IFNGR2 (interferon gamma receptor 2)
- IRF9 (interferon regulatory factor 9)
- JAK1 (Janus kinase 1)
- JAK2 (Janus kinase 2)
- PTPN2 (protein tyrosine phosphatase non-receptor type 2)
- PTPN6 (protein tyrosine phosphatase non-receptor type 6)
- PTPRC (protein tyrosine phosphatase receptor type C)
- SOCS1 (suppressor of cytokine signaling 1)
- SOCS2 (suppressor of cytokine signaling 2)
- SOCS3 (suppressor of cytokine signaling 3)
- SOCS5 (suppressor of cytokine signaling 5)
- SOCS6 (suppressor of cytokine signaling 6)
- STAT1 (signal transducer and activator of transcription 1)
- STAT2 (signal transducer and activator of transcription 2)
- STAT3 (signal transducer and activator of transcription 3)
- TYK2 (tyrosine kinase 2)
